allantoin metabolic process
Sus scrofa, Gene Ontology annotations

The chemical reactions and pathways involving allantoin, (2,5-dioxo-4-imidazolidinyl)urea, an intermediate or end product of purine catabolism.

Identifier: GO:0000255
Synonyms: allantoin metabolism
Parent terms: is a metabolic process
Aspect: biological process
Evidence codes: IEA electronic annotation

Genes annotated directly (3):
- NT5C1A (5'-nucleotidase, cytosolic IA): involved in, IEA
- URAD (ureidoimidazoline (2-oxo-4-hydroxy-4-carboxy-5-) decarboxylase): involved in, IEA
- XDH (xanthine dehydrogenase): involved in, IEA
